Organism: Mus musculus
Source: Gene Ontology annotations
Aspect: biological process
Evidence codes: IBA biological aspect of ancestor; IC inferred by curator; IDA direct assay; IEA electronic annotation; IGI genetic interaction; IMP mutant phenotype; ISO sequence orthology; ISS sequence or structural similarity; TAS traceable author statement

Genes annotated directly (60):
- Ddx3x (DEAD box helicase 3, X-linked): involved in, ISS; ISO
- Tnfsf4 (tumor necrosis factor (ligand) superfamily, member 4): involved in, IDA PMID:20639485
- Il17ra (interleukin 17 receptor A): involved in, IDA PMID:33723527; IEA; ISO
- Hyal2 (hyaluronoglucosaminidase 2): involved in, IDA PMID:11296287; IEA; ISO
- Itgb6 (integrin beta 6): acts upstream of or within, IGI with Itgb8 PMID:30952606
- Tlr9 (toll-like receptor 9): acts upstream of or within, IMP PMID:14993594
- Ifit1 (interferon-induced protein with tetratricopeptide repeats 1): involved in, IMP PMID:21085181; IMP PMID:21642987; IEA
- Fv1: acts upstream of or within, IDA PMID:12667816 | involved in, IBA
- Ifih1 (interferon induced with helicase C domain 1): involved in, IMP PMID:17942531; ISS; IEA; ISO
- Oas1a (2'-5' oligoadenylate synthetase 1A): involved in, TAS PMID:21142819; ISO
- Rheb (Ras homolog enriched in brain): acts upstream of or within, IDA PMID:36735752
- Hyal3 (hyaluronoglucosaminidase 3): involved in, IDA PMID:11296287; IEA; ISO
- Bcl2l1 (BCL2-like 1): acts upstream of or within, IDA PMID:15231831
- Ifit2 (interferon-induced protein with tetratricopeptide repeats 2): involved in, IMP PMID:21085181; IEA; ISO
- Kctd9 (potassium channel tetramerisation domain containing 9): acts upstream of or within, IMP (occurs in natural killer cell) PMID:31024568
- Ifng (interferon gamma): acts upstream of or within, ISO PMID:16280321
- Hyal1 (hyaluronoglucosaminidase 1): involved in, IDA PMID:11296287; IEA; ISO
- Hes1 (hes family bHLH transcription factor 1): acts upstream of or within, IDA PMID:28464285
- Oas2 (2'-5' oligoadenylate synthetase 2): involved in, TAS PMID:17024523
- Tlr3 (toll-like receptor 3): acts upstream of or within, IMP PMID:14993594
- Ddx60 (DExD/H box helicase 60): involved in, ISS; ISO
- Mtor (mechanistic target of rapamycin kinase): acts upstream of or within, IDA PMID:36735752
- Bst2 (bone marrow stromal cell antigen 2): involved in, IDA PMID:20686043; IDA PMID:21919738; IDA PMID:22284121; ISO
- Xpr1 (xenotropic and polytropic retrovirus receptor 1): acts upstream of or within, IDA PMID:9988277; ISO PMID:9988277
- Zc3hav1 (zinc finger CCCH type, antiviral 1): acts upstream of or within, ISO | involved in, ISS; IBA; ISO
- Irak3 (interleukin-1 receptor-associated kinase 3): involved in, IC PMID:12150927; IEA
- Heatr9 (HEAT repeat containing 9): acts upstream of or within, IMP (occurs in pulmonary alveolar epithelial cell) PMID:32678841
- Mst1r (macrophage stimulating 1 receptor (c-met-related tyrosine kinase)): acts upstream of or within, IMP PMID:10508511 | involved in, IEA; ISO
- Tgtp1 (T cell specific GTPase 1): involved in, IDA PMID:9725230
- Ifitm3 (interferon induced transmembrane protein 3): involved in, IDA PMID:21253575; ISO
- Klra8 (killer cell lectin-like receptor, subfamily A, member 8): acts upstream of or within, IDA PMID:1378069
- Batf3 (basic leucine zipper transcription factor, ATF-like 3): involved in, IMP PMID:19008445; IMP PMID:20351058
- Ifitm1 (interferon induced transmembrane protein 1): involved in, IDA PMID:21253575
- Ifi27l2a (interferon, alpha-inducible protein 27 like 2A): acts upstream of or within, IDA PMID:12388728
- Tlr13 (toll-like receptor 13): acts upstream of or within, IMP PMID:21131352
- Lyset (lysosomal enzyme trafficking factor): acts upstream of or within, IMP PMID:36074821
- Gpr146 (G protein-coupled receptor 146): acts upstream of or within, IDA PMID:28464285
- Itgb8 (integrin beta 8): acts upstream of or within, IGI with Itgb6 PMID:30952606
- Oasl2 (2'-5' oligoadenylate synthetase-like 2): involved in, TAS PMID:12799444
- Slc38a8 (solute carrier family 38, member 8): acts upstream of or within, IMP PMID:36735752
- Cd2ap (CD2-associated protein): acts upstream of or within, IDA PMID:29729186
- Myd88: acts upstream of or within, IMP PMID:14993594; IMP PMID:15800576
- Ift80 (intraflagellar transport 80): acts upstream of or within, IMP PMID:34871331
- Ddx21 (DExD box helicase 21): acts upstream of or within, IMP PMID:21703541
- Ext1 (exostosin glycosyltransferase 1): acts upstream of or within, IMP PMID:26491162
- Ifitm2 (interferon induced transmembrane protein 2): involved in, IDA PMID:21253575
- Lcn2 (lipocalin 2): acts upstream of or within, IDA PMID:2542864
- Hspb1 (heat shock protein family B (small) member 1): involved in, ISS; IEA
- Lyz2 (lysozyme 2): acts upstream of or within, IGI with Armh3 PMID:36921576
- Epg5 (ectopic P-granules 5 autophagy tethering factor): acts upstream of or within, IMP PMID:34520306
- Rsad2 (radical S-adenosyl methionine domain containing 2): involved in, IMP PMID:21880757; IEA; ISO
- Dhx36 (DEAH-box helicase 36): acts upstream of or within, IMP PMID:21703541
- Nmi (N-myc (and STAT) interactor): involved in, IMP PMID:23956435
- Rigi (RNA sensor RIG-I): involved in, IMP PMID:17942531; IEA
- Ifit3 (interferon-induced protein with tetratricopeptide repeats 3): involved in, ISS; ISO
- Armh3 (armadillo-like helical domain containing 3): acts upstream of or within, IGI with Lyz2 PMID:36921576
- Tgtp2 (T cell specific GTPase 2): involved in, IDA PMID:9725230
- Ddx1 (DEAD box helicase 1): acts upstream of or within, IMP PMID:21703541
- Muc19 (mucin 19): acts upstream of or within, IDA PMID:32899224
- Dhx58 (DExH-box helicase 58): involved in, IMP PMID:20080593

Genes annotated directly: involved in, IEA (27):
Npc2, Ifngr1, Foxp3, Gtf2f1, Pim2, Acta2, Ap1s1, Stmn1, Chrm2, Odc1, Gata3, Ifi44l, Tbx21, Psma2, Sap30bp, Cfl1, Ifit1bl2, Yju2b, Ifit1bl1, Nlrp3, Eef1g, Cdk6, Ifi44, Cct5, Clu,
Apob, Il12a

Genes annotated directly: involved in, IEA; ISO (8):
- Aup1 (ancient ubiquitous protein 1)
- Bcl3 (B cell leukemia/lymphoma 3)
- Crebzf (CREB/ATF bZIP transcription factor)
- Ivns1abp
- Rps15a (ribosomal protein S15A)
- Tlr8 (toll-like receptor 8)
- Tnf (tumor necrosis factor)
- Uri1 (URI1, prefoldin-like chaperone)

Genes annotated directly: involved in, ISS; IEA; ISO (6):
Isg15, Adar, Oas3, Oasl1, Eif2ak2, Smpd1

Genes annotated directly: involved in, ISO (10):
Ifitm6, Ifit3b, Oas1e, Duox2, Oas1h, Oas1d, Ifitm7, Oas1c, Oas1f, Isg20

Further genes annotated to more specific terms (275):
Abcc9, Acod1, Agbl4, Agbl5, Aicda, Aim2, Akap1, Apobec1, Apobec3, Arf1, Arih2, Armc5, Atad3a, Atf2, Atg14, Atg16l1, Atg5, Atg7, Bax, Bcl2, Bnip3, Bnip3l, Bpifa1, Calr, Card9,
Casp1, Ccl19, Ccl5, Cd207, Cd40, Cd86, Cd8a, Cgas, Chmp3, Chuk, Clpb, Cnot7, Cr2, Crebbp, Cul1, Cul5, Cxadr, Cxcl10, Cxcl9, Ddit4, Ddx41, Ddx56, Dhx15, Dhx16, Dhx35,
Dicer1, Dtx4, Duox1, Dus2, Exosc4, Exosc5, F2rl1, Fadd, Flt3, Fmr1, G3bp1, Garin5a, Gbf1, Gbp2, Gbp5, Gbp7, Gli2, Gm11772, Gm13271, Gm13275, Gm13276, Gm13283, Gpam, Gpr108, Gsdme,
H2-Q9, Hcfc2, Hdac6, Herc6, Hif1a, Hsp90aa1, Ifi207, Ifna1, Ifna11, Ifna12, Ifna13, Ifna14, Ifna15, Ifna16, Ifna2, Ifna4, Ifna5, Ifna6, Ifna7, Ifna9, Ifnab, Ifnar1, Ifnar2, Ifnb1, Ifne,
Ifngr2, Ifnk, Ifnl2, Ifnl3, Ifnlr1, Igtp, Ikbke, Il12b, Il21, Il33, Il6, Irf1, Irf2, Irf3, Irf5, Irf7, Irgm1, Irgm2, Itgax, Kat2a, Kcnj8, Lgals8, Lgals9, Lsm14a, Lyst,
Map3k14, Mapk11, Mapk14, Marchf2, Mavs, Mbl2, Mid2, Mir181b-1, Mir499, Mlkl, Mmp12, Morc3, Mov10, Myo1f, Ncbp1, Ncbp3, Nck1, Ncr1, Ndufaf4, Nfkb1, Nfkbiz, Nlrc5, Nlrp1a, Nlrp1b, Nlrp4a,
Nlrp4b, Nlrp4c, Nlrp4e, Nlrp4f, Nlrp6, Nlrp9b, Nmb, Nmbr, Nt5c2, Nt5c3, Oprk1, Otud4, Pbld1, Pbld2, Pde12, Penk, Phb1, Phb2, Pla2g10, Plscr1, Pmaip1, Pml, Pou2af1, Pou2f2, Ppara,
Pqbp1, Prf1, Prkra, Ptprc, Pycard, Rab2b, Rb1cc1, Rela, Riok3, Ripk3, Rnase6, Rnasel, Rnf135, Rnf185, Rnf7, Rrp1b, Rtp4, Samhd1, Senp7, Serinc3, Serinc5, Setd2, Sftpd, Shfl, Skp2,
Slfn8, Slfn9, Smad3, Smarca5, Smurf1, Spon2, Stat1, Stat2, Sting1, Syk, Tagap, Tbk1, Tgfb1, Ticam1, Ticam2, Tlr7, Tmem120a, Tomm70a, Traf3, Traf3ip3, Traf6, Trex1, Trim10, Trim11, Trim12c,
Trim13, Trim14, Trim15, Trim21, Trim25, Trim26, Trim27, Trim28, Trim30a, Trim30c, Trim30d, Trim31, Trim32, Trim35, Trim41, Trim5, Trim52, Trim56, Trim59, Trim6, Trim62, Trim65, Trim7, Trim8, Trim80,
Ttc4, Uap1, Ube2f, Ube2n, Ube2w, Ubl7, Ufl1, Unc13d, Usp18, Usp20, Usp27x, Usp29, Usp38, Usp44, Usp7, Vapb, Vwce, Wdfy4, Zbp1, Zc3h12a, Zcchc3, Zdhhc1, Zdhhc11, Zmynd11, Znfx1

GO term: response to virus
Any process that results in a change in state or activity of a cell or an organism (in terms of movement, secretion, enzyme production, gene expression, etc.) as a result of a stimulus from a virus.
Identifier: GO:0009615
Synonyms: response to viruses
Parent terms: is a response to other organism
Child terms with annotated genes: detection of virus (3); defense response to virus (279); cellular response to virus (57)
